Congenital generalized  lipodystrophy type 4
Homo sapiens, Orphanet rare diseases and associated genes

Identifier: ORPHA:228429
Parent terms: is a Congenital generalized lipodystrophy

Associated genes (1):
- CAVIN1 (caveolae associated protein 1): disease-causing germline mutation(s), PMID:20684003 PMID:27894728
